GO term: cytosolic ribosome assembly
Species: Aspergillus nidulans FGSC A4
Database: Gene Ontology annotations
Description: The aggregation, arrangement and bonding together of the large and small ribosomal subunits into a functional cytosolic ribosome. Distinct stages of this process take place first in the nucleolus, then in the nucleus and finally in the cytosol.
Identifier: GO:0042256
Synonyms: mature ribosome assembly
Parent terms: is a ribosome assembly
Child terms with annotated genes: 90S preribosome assembly (1); cytosolic small ribosomal subunit assembly (2)
Aspect: biological process
Evidence codes: IEA electronic annotation

Genes annotated directly (3):
- ANIA_05443 (guanine nucleotide exchange factor SDO1): involved in, IEA
- ANIA_06067 (translation initiation factor eIF5): involved in, IEA
- tif6: involved in, IEA

Further genes annotated to more specific terms (3):
mrd1, ANIA_02147, esf2
